lipase
Homo sapiens, Harmonizome dataset GeneRIF Biological Term Annotations

Set type: biological term
Association: gene-biological term associations from literature-supported statements describing functions of genes
Measurement: association by literature curation

Genes (93):
AADAC, ABCA1, ABHD5, ADAMTS4, ADIPOQ, ADRB1, ADRB2, AKT1, ANGPTL3, ANGPTL4, APOA1, APOA2, APOA5, APOB, APOC1, APOC2, APOC3, APOE, C3, CD209, CEL, CETP, CIDEC, CRP, CXCL8,
DAGLA, DMD, EGF, EGFR, EGR1, ERBB2, FAAH, FABP4, FAF2, FASN, GBF1, GIP, GPIHBP1, HSD11B1, IFNG, INSR, LDLR, LIPA, LIPC, LIPE, LIPF, LIPG, LIPH, LMF1, LPL,
LRP5, LYPLAL1, MCOLN1, MEST, MGLL, MGP, NFKB1, NR1H4, NR5A2, PCSK5, PCSK9, PGAP1, PLA1A, PLA2G10, PLCG1, PLD2, PLIN1, PLIN3, PNLIP, PNLIPRP2, PNPLA2, PNPLA3, PNPLA4, PPARA, PPARD,
PPARG, PRKAB1, PRKAR2B, PRL, PRLR, RXRA, SMAD2, SP1, SP3, SREBF2, STK11, TLR2, TLR4, TNF, USF1, USF2, VCP, VEGFA
